# Nephrosis, Lipoid

Organism: Homo sapiens
Source: Harmonizome dataset HuGE Navigator Gene-Phenotype Associations
Set type: phenotype
Association: gene-phenotype associations by automated GWAS curation
Measurement: genetic association by text-mining

Genes (18):
- NOS3 (nitric oxide synthase 3)
- HLA-A (major histocompatibility complex, class I, A)
- HLA-B (major histocompatibility complex, class I, B)
- NPHS2 (NPHS2 stomatin family member, podocin)
- IL4R (interleukin 4 receptor)
- ACTN4 (actinin alpha 4)
- CTLA4 (cytotoxic T-lymphocyte associated protein 4)
- IL13 (interleukin 13)
- NOS1 (nitric oxide synthase 1)
- MMP14 (matrix metallopeptidase 14)
- ACE (angiotensin I converting enzyme)
- HLA-DRB1 (major histocompatibility complex, class II, DR beta 1)
- STAT6 (signal transducer and activator of transcription 6)
- IL4 (interleukin 4)
- APOE (apolipoprotein E)
- TRPC6 (transient receptor potential cation channel subfamily C member 6)
- NPHS1 (NPHS1 adhesion molecule, nephrin)
- MIF (macrophage migration inhibitory factor)
